# CAND1

Organism: Homo sapiens
Source: miEAA, NPInter precursor

microRNAs (7):
hsa-mir-107 hsa-mir-1296 hsa-mir-1301 hsa-mir-137 hsa-mir-32 hsa-mir-6838 hsa-mir-98
